# KDM5B (lysine demethylase 5B)

Organism: Homo sapiens
Source: ChEA3 tissue library, muscle
Content: genes co-expressed with the factor in samples of this tissue

Co-expressed genes (299):
PLEKHA8, SINHCAF, RYBP, TGIF2, DSP, MEX3C, SUCO, EFNA4, SGPL1, NOL4L, ADNP2, IGF2BP2, ARL5B, CBL, PDK3, HIC2, MEX3A, IGF2BP1, UNC119, SS18, SALL2, RNMT, CAND1, KDM1A, SLC39A10,
SLC2A3, KCNMB4, DIP2B, VANGL2, RHPN2, ZNF286A, ARID3B, YEATS2, ENTPD4, DCAF7, SERINC5, AGPAT4, NIPSNAP1, TRPC1, VGLL4, WDR45B, CCNJL, RCOR2, ARHGAP42, KIAA0753, DLG3, NINL, DNAJC6, ZIK1, TP53BP2,
PGAM1, YWHAZ, IST1, CAPRIN1, SETD5, PTPRD, AK4, EZR, CTNND1, BRWD3, ASXL3, SALL1, IGF2BP3, MSANTD3-TMEFF1, CHD4, ROBO1, SLC36A4, DSC2, LRRC1, DACT1, NONO, KDM3A, ZNF12, TRIM24, NSUN7,
JADE3, SPIN1, CASK, VPS35, PTPN13, PRKCZ, DSG2, LPIN2, CHSY1, WASF1, SMARCA1, REST, SMARCC1, MSX2, FGD1, TP53BP1, POFUT4, TRIM71, FAM169A, RNF4, ZMYM3, BBX, PHF21B, XPR1, RAB38,
LUZP1, TBX20, WAC, N4BP2, CDH2, ZC4H2, ARID3A, GATA6, ZBTB5, CMTM4, PBX3, SAMTOR, SHROOM2, CTTNBP2, ETV1, PFKP, NAP1L1, TDRP, WSB1, ZNF627, NUDT11, MNMIP1, GRIP1, TMEM92, CTPS2,
INPP5F, PJA1, STK26, NAV2, TRIM27, TET1, SUPT20H, AKIRIN1, CBX4, PANK3, MCC, SIAH2, SP6, CDC42BPG, DCAKD, AL034550.1, SEPTIN6, EFNA3, LEF1, MAML3, PLAG1, PGM2, BMF, SLC31A1, TET3,
PTPRF, BAMBI, KIF2A, TMEFF1, MACROH2A2, GDI2, ZFP36L1, MTA3, SOX4, SMAD7, VPS37D, TCF20, MAP3K1, RHOBTB3, RASSF7, ARCN1, RBMS1, ATP1A1, PABPC4L, PKP2, ZSCAN12, HS2ST1, COPB1, PRTG, ADGRL1,
MYO6, AFF2, ELFN1, GPR161, NSD3, LDAH, TGFB2, MAP9, CD24, SND1, E2F5, DZIP1L, PCYT1B, KNDC1, WWC2, WNK3, MDFI, F11R, EPB41L3, CTNNB1, CSNK2A2, WEE1, NYAP1, GATA5, CDC23,
PTPRK, ZNF697, BRSK1, MIB1, ZNF608, SLC2A1, TANC2, RAB20, BTG3, TMEM51, KCNIP4, C8orf58, PCDH7, XPNPEP1, CDH10, MID1, EPHB2, MPP2, NISCH, IGSF3, FOXO3B, SDK2, ARMCX2, ETNK1, SALL4,
UBXN7, PRKCI, CDK14, TRAFD1, GATA4, TNFRSF10B, MFHAS1, CGNL1, FOXP4, WLS, FBN2, PKN2, CELSR3, NRAS, RBM15B, FBXO7, CXADR, AFDN, RCOR1, CDK19, SENP1, GLI3, SCYL2, JPH3, PFKFB4,
PTPN9, ZNF711, UNC5C, COPB2, TJP1, DIPK2A, ZSWIM6, PTTG1IP, PDK1, ENO1, MLLT3, MSH6, SYNGAP1, SRC, SCRN1, KIF26B, FANCF, SOX12, FUBP1, MAGED1, SMARCA5, ZNF334, LRRC42, ZCCHC3, APAF1,
MGAT3, PARD6G, PTH1R, ZC2HC1A, PHF6, HCN4, SPRING1, HDAC2, RP11-415I12.2, CRY1, STX3, KPNA2, CCNJ, ZNF609, ACVR1B, PCDHAC1, GPC6, CTNNA1, PJA2, BIK, SEC24A, KRT19, APBA2, TUSC3
